Rare Diseases GeneRIF Gene Lists
Organism: Homo sapiens
Source: Enrichr
Each entry lists genes associated with a disease.

Infantile sialic acid storage disorder: CTSA, VMA22, MOGS, GNE, SLC17A5
Inflammatory linear verrucous epidermal nevus: NRAS, PHLDA1, NES, HRAS, KRAS, FGFR3, FGFR2
Insulin-like growth factor I deficiency: STAT5B, APP, GHR, IGF1, PSEN1
Intestinal atresia multiple: CENPF, MYCN, FOXF1, PLAGL1, TTC7A, HNF1B
Intracranial aneurysms multiple congenital anomaly: SMAD3, COL4A1, PKD1, TGFB2, GANAB, MMP1, SRCAP, PKD2
Jarcho Levin syndrome: MESP2, HES7, PAX9, PAX1, TBX6
Juvenile osteoporosis: WNT3A, CTNNB1, LRP6, LRP5, DKK1, PLS3
Kernicterus: GJB2, MAPT, UGT1A1, KLF1, SLC4A1, S100B, NFE2L2
Kindler syndrome: TGFB1, FERMT1, RHOA, FERMT2, COL17A1, FBLIM1, ITGB4, FERMT3
Klippel Feil syndrome: RPS26, MEOX1, POLR1D, MYO18B, TBX6, GDF6, FGF13, TBXT
Krukenberg carcinoma: NAPSA, HTRA2, HTRA3, HTRA1, HNF1B, CGB3, TGFBR2
L-2-hydroxyglutaric aciduria: IDH1, SLC25A1, MDH2, IDH2, L2HGDH
Lactic acidosis congenital infantile: PDHA1, NDUFB10, DLD, MT-TS1, LIPT1
Langer mesomelic dysplasia: SHOX2, ACAN, SOX3, NPPB, SHOX, FGFR3
Larsen syndrome: FLNB, GZF1, B4GALT7, TGFBR2, CHST3
Laryngeal papillomatosis: RB1, CDKN1A, MYC, BCL2, TP53
Laryngomalacia: EYA1, MPZ, TRPV4, MTOR, SOS1
Late acute graft versus host disease: CRP, IL6, ALB, TNF, IL6ST, HLA-B, IL6R
Laterality defects dominant: NOTCH3, DCC, GDF1, DNAAF19, NEFL, PKD2, FOXP2, PAX2
Leprechaunism: INSR, JUND, MYOG, NOX4, DKK1
Leukocyte adhesion deficiency type 1: IL17A, ITGB2, CLEC7A, ITGAM, ITGAL, FERMT3
Leukoencephalopathy cerebral calcifications and cysts: HES7, CTC1, STN1, SNORD118, POT1
Progressive osseous heteroplasia: GNAS, SNURF, IGF2, GRB10, H19
Linear nevus sebaceous syndrome: NRAS, PHLDA1, NES, HRAS, KRAS, FGFR3, FGFR2
Lipid storage myopathy: SLC22A5, ABHD5, CPT2, UCP3, ETFDH, PNPLA2
Lipoid proteinosis of Urbach and Wiethe: ECM1, TMC8, OXT, MMP9, TMC6
Lissencephaly X-linked: ACTB, EMX2, ARX, PAFAH1B1, ACTG1, DCX, DCDC1
Lissencephaly syndrome type 1: POMT1, ARX, POMT2, PAFAH1B1, EML1, POMGNT1, DYNC1H1, LARGE1
Liver failure acute infantile: NBAS, TSFM, TRMU, LARS1, POLG
Logopenic progressive aphasia: APP, C9orf72, GRN, MAPT, NEFL, APOE
Long QT syndrome 2: CHRM3, HSF1, KCNQ1, DNAJB12, SCN5A, DNAJB14, STUB1, KCNH2
Loose anagen hair syndrome: DSG1, PTPN11, HRAS, SHOC2, ERBIN, PPP1CB
MYH9 related thrombocytopenia: DIAPH1, MYH9, GP5, GP1BB, GP1BA, GP9
Majeed syndrome: IL1RN, PSTPIP2, LPIN1, FBLIM1, NLRP3, NOD2, LPIN2
Malignant eccrine spiradenoma: KIT, MYB, KRT15, INHBA, NES, SOX10
Malonyl-CoA decarboxylase deficiency: SUCLA2, MLYCD, MMUT, MMACHC, ACSF3
Martsolf syndrome: CRYBB2, CRYBB3, RAB18, RAB3GAP2, RAB3GAP1
Meadows syndrome: FLT1, FMR1, SLC4A11, ENG, KCNH2, SCN1B, PGF
Meconium aspiration syndrome: C5, ACE, SCGB1A1, DMBT1, LY96, S100B, CD14, TLR4
Megalencephalic leukoencephalopathy with subcortical cysts: GJA1, HEPACAM, MLC1, ATP1B1, MCL1, CLCN2
